# P00036 Interleukin signaling pathway

Organism: Rattus norvegicus
Source: miEAA, miRWalk Pathways mature

microRNAs (10):
- rno-let-7a-5p
- rno-miR-132-3p
- rno-miR-144-3p
- rno-miR-18a-5p
- rno-miR-208a-3p
- rno-miR-212-3p
- rno-miR-221-3p
- rno-miR-222-3p
- rno-miR-290
- rno-miR-335
